negative regulation of trophoblast cell migration
Mus musculus, Gene Ontology annotations

Any process that stops, prevents or reduces the frequency, rate or extent of trophoblast cell migration.

Identifier: GO:1901164
Synonyms: down regulation of trophoblast cell migration; down-regulation of trophoblast cell migration; downregulation of trophoblast cell migration
Parent terms: is a negative regulation of cell migration; is a negative regulation of multicellular organismal process; is a regulation of trophoblast cell migration; is a negative regulation of reproductive process
Regulates: negatively regulates trophoblast cell migration
Aspect: biological process
Evidence codes: IEA electronic annotation; ISO sequence orthology

Genes annotated directly: involved in, IEA; ISO (6):
Nodal, Timp1, Calr, Acvr1c, Gja1, Arhgdib
